# response to fungicide

Organism: Homo sapiens
Source: miEAA, miRPathDB GO Biological process mature

microRNAs (6):
hsa-miR-29c-3p hsa-miR-34a-5p hsa-miR-298 hsa-miR-29a-3p hsa-miR-152-3p hsa-miR-708-5p
